# allogeneic

Organism: Homo sapiens
Source: Harmonizome dataset GeneRIF Biological Term Annotations
Set type: biological term
Association: gene-biological term associations from literature-supported statements describing functions of genes
Measurement: association by literature curation

Genes (108):
PECAM1, NUSAP1, LILRA6, TLR4, KIR2DS5, BTLA, PDCD1, TNFRSF1A, FTH1, FASLG, IL4, GSTM1, SELL, HLA-A, TNF, BACH2, TEK, HLA-G, HLA-DRB1, S1PR5, VWF, NLRP2, LGALS1, VDR, ICAM1,
IFNG, CYP3A5, IKBKB, IL13, F8, IL6, HLA-C, TERT, MAPK1, IL7, TLR1, TNFRSF4, NCR3, ERCC2, BMI1, P2RX7, HLA-E, SOD2, IL10, KIR2DS1, F3, ANGPT2, TLR5, HLA-DRA, CXCL10,
TNFRSF8, GSTT1, MAP3K14, PTK2B, IFNGR1, ABCB1, SSX2, NOD2, NPM1, GDNF, NLRP3, CD274, NOTCH1, SFTPD, CTLA4, IL17A, CXCL12, MBL2, ACE, TNFSF4, MTHFR, NFAT5, KIR2DL1, FLT3, IL2RA,
XRCC3, CD226, FOXP3, KIR2DS3, CD40, IL2, ABL1, CYP2C19, RAET1L, CD14, TLR6, KIR2DL3, CD1D, C19orf48P, TP53, CD52, EPO, DDX3Y, HPSE, TNFSF13B, AIMP1, IL1B, SF3B1, IL18, TDO2,
CTAG1B, PTPN22, NCR3LG1, P2RX5, IDO1, ABCC4, BCR, SELP
